GO term: nuclear body
Species: Rattus norvegicus
Database: Gene Ontology annotations
Description: Membraneless organelle present in the nucleoplasm and usually visible by confocal microscopy.
Identifier: GO:0016604
Parent terms: is a intracellular membraneless organelle; part of nucleoplasm
Child terms with annotated genes: PML body (101); interchromatin granule (5); cleavage body (2); Gemini of Cajal bodies (10); nuclear ribonucleoprotein granule (522)
Aspect: cellular component
Further genes annotated only to more specific terms: 537
Evidence codes: IBA biological aspect of ancestor; IDA direct assay; IEA electronic annotation; ISO sequence orthology; ISS sequence or structural similarity

Genes annotated directly (13):
- Crebbp (CREB binding lysine acetyltransferase): located in, IDA PMID:15488321; ISO
- F8a1 (coagulation factor VIII-associated 1): located in, ISS; IEA
- LOC134484027 (40-kDa huntingtin-associated protein): located in, ISS; IEA
- Mdm2 (MDM2 proto-oncogene): colocalizes with, IEA | located in, ISO
- Pqbp1 (polyglutamine binding protein 1): is active in, IBA
- Ptk2 (protein tyrosine kinase 2): located in, IDA PMID:16373587
- Rmi1 (RecQ mediated genome instability 1): is active in, IBA | located in, IEA; ISO
- Snapc2 (small nuclear RNA activating complex, polypeptide 2): is active in, IBA | located in, IEA; ISO
- Srrt (serrate, RNA effector molecule): is active in, IBA
- Ss18l1 (SS18L1 subunit of BAF chromatin remodeling complex): located in, IDA PMID:15488321; IDA PMID:15866867
- Tollip (toll interacting protein): located in, IDA PMID:19198660
- Ube2i (ubiquitin-conjugating enzyme E2I): located in, IDA PMID:17549507; IEA; ISO
- Ythdc1 (YTH N6-methyladenosine RNA binding protein C1): located in, IDA PMID:10564280

Genes annotated directly: located in, IEA; ISO (133):
Abl1, Aff4, Agl, Aire, Amer1, Atf7ip, Atmin, Banp, Bcl11a, Becn1, Bmi1, Bnc2, Cbx4, Cbx6, Ccar2, Cdt1, Celf3, Cenpc, Cgas, Crebrf, Cstf2, Ddx20, Dgcr8, Dhx9, Dsn1,
Dtx1, Eaf1, Ehmt1, Elf2, Elf4, Ell, Ercc6, Exo1, Fgf2, Fli1, Flywch1, Gata4, Gemin2, Gemin4, Gemin5, Gemin6, Gnl3, Gsdma, Gtf2b, Gtf3c6, Helb, Hivep1, Hoxa10, Hoxb7, Hoxc10,
Ice1, Ice2, Inava, Ino80, Ino80b, Ints13, Isx, Kif18b, Knl1, L3mbtl1, LOC120095693, Lsg1, Maml2, Mau2, Med19, Med7, Mesd, Mettl3, Naa15, Ncor2, Nelfa, Nelfcd, Nelfe, Nmnat1, Noct,
Nop10, Npat, Nup98, Papolg, Parp1, Parp11, Parp3, Pbx1, Pcgf2, Phc1, Pir, Pml, Pole2, Ppara, Ppme1, Ppp1r10, Ppwd1, Prdm15, Prdm16, Prdm8, Psma1, Ptk6, Ranbp9, Rere, Rexo1,
Sbf1, Scaf11, Scrt1, Sf1, Sim2, Ski, Sltm, Smad6, Smchd1, Smn1, Smndc1, Srcap, Stag1, Stk4, Sugp2, Sumo1, Sympk, Tcf20, Tcf7l2, Telo2, Terf2, Tonsl, Topbp1, Tp53bp1, Ube2o,
Ubn1, Ubox5, Wrap53, Wwtr1, Xrra1, Zbtb1, Zc3h8, Zfp174

Genes annotated directly: located in, ISO (151):
Abraxas1, Acd, Ahctf1, Alx1, Amer3, Apbb3, Arih1, Arnt, Ash1l, Atrx, Bhlhe40, Bmal1, Brca1, Cbx1, Cbx3, Ccndbp1, Ccnl1, Cdkn1a, Cdkn2a, Cenpb, Cenpi, Cenpo, Cenpt, Champ1, Chmp2a,
Clic3, Clk2, Cnot7, Coil, Creb3, Crtc1, Daxx, Dbf4, Dclre1b, Drg1, Epc1, Ercc4, Esrp1, Eya1, Faap20, Fancd2, Fbxl3, Foxc2, Foxf2, Gemin7, Gfi1, Glis1, Gon4l, H1f0, Hdac5,
Hdlbp, Hif1a, Hipk2, Hipk3, Hmbox1, Hoxa4, Hr, Ighmbp2, Ikzf4, Incenp, Ints12, Ints7, Irf2bpl, Kctd13, Kdm5a, Klhdc2, Lsm11, Lyrm4, Mcidas, Mdc1, Mknk2, Mtdh, Myc, Myo1c, Ncoa2,
Nfatc1, Nr1d1, Nsmce2, Nudt21, Nufip2, Ogfod2, Pabir1, Parg, Pcnp, Pias2, Plagl1, Plxdc2, Pnma8a, Polr3g, Pou6f1, Ppp2r3c, Prdm5, Prpf40b, Psmb7, Ptpn23, Rad18, Rad50, Rad9a, Ralbp1, Rapgef5,
Rgs10, Ring1, Rnf168, Rnf169, Rnf2, Rnf34, Rnf4, Rorc, Rpa2, Safb2, Sap18, Satb1, Senp2, Setbp1, Sfi1, Sh3bp5, Snrpa1, Snrpd3, Sp100, Spag5, Stap1, Stat1, Stat4, Suds3, Sugt1,
Sumo2, Suz12, Tdp2, Terf1, Thrb, Tinf2, Tkt, Tle2, Tp53, Tpp2, Trip4, Ube2m, Usp15, Usp28, Usp7, Virma, Xpa, Yars1, Yy1, Zbtb20, Zbtb4, Zfhx3, Zfp239, Zfp26, Zfp496,
Zic2

Genes annotated directly: located in, IEA (7):
Habp4 LOC103692755 LOC120102380 LOC134479587 Pias4 Srpk1 Sumo3

Genes annotated directly: is active in, IBA | located in, ISO (4):
- Babam1 (BRISC and BRCA1 A complex member 1)
- Lsm10 (LSM10, U7 small nuclear RNA associated)
- Uimc1 (ubiquitin interaction motif containing 1)
- Zwint (ZW10 interacting kinetochore protein)

Genes annotated directly: located in, ISS; IEA; ISO (5):
- Dazap2 (DAZ associated protein 2)
- Zbtb16 (zinc finger and BTB domain containing 16)
- Eif4e (eukaryotic translation initiation factor 4E)
- Rgs14 (regulator of G-protein signaling 14)
- Rnf112 (ring finger protein 112)

Shown not to apply (1):
- Zfp496 : located in, ISO
